# striated muscle contraction (GO:0006941)

Organism: Caenorhabditis elegans
Source: WormEnrichr library GO Biological Process AutoRIF
Set type: genes linked to the term through PubMed papers that mention both

Genes (24):
nuo-6, egl-19, pat-10, let-502, dop-4, igdb-2, unc-68, unc-8, unc-54, unc-120, unc-87, dbl-1, pat-6, mlc-4, daf-2, egl-21, dbn-1, myo-3, unc-27, unc-97, lev-11, mel-11, atn-1, unc-22
